NUDT4 (Homo sapiens): relations recorded in MSigDB transcription factor motif sets

NUDT4 has its expression controlled by ESR1; NRF1; OR5I1; STAT4.